Organism: Danio rerio
Source: ZFIN single-gene phenotypes, by affected structure or process
Aspect: biological process

Genes whose perturbation gives this phenotype (2):
- pigk (phosphatidylinositol glycan anchor biosynthesis, class K): (arrested) rw011aTg + MO1-pigk ZDB-PUB-100420-35
- pigu (phosphatidylinositol glycan anchor biosynthesis, class U): (arrested) rw011aTg + MO1-pigu ZDB-PUB-100420-35; (arrested) pigu<mi310/mi310>; rw011aTg ZDB-PUB-100420-35

Phenotype: protein localization to cell surface
A process in which a protein is transported to, or maintained in, a location within the external part of the cell wall and/or plasma membrane.
Identifier: GO:0034394
Synonyms: protein localisation at cell surface; protein localization at cell surface
Parent terms: is a intracellular protein localization
